# regulation of sister chromatid cohesion

Organism: Sus scrofa
Source: Gene Ontology annotations
Aspect: biological process
Evidence codes: IEA electronic annotation

Any process that modulates the frequency, rate or extent of sister chromatid cohesion.

Genes annotated directly (1):
- BUB1 (BUB1 mitotic checkpoint serine/threonine kinase): involved in, IEA

Further genes annotated to more specific terms (13):
- TNKS (tankyrase)
- AXIN2 (axin 2)
- SLF1 (SMC5-SMC6 complex localization factor 1)
- ATRX (ATRX chromatin remodeler)
- NSMCE2 (NSE2 (MMS21) homolog, SMC5-SMC6 complex SUMO ligase)
- SLF2 (SMC5-SMC6 complex localization factor 2)
- WAPL (WAPL cohesin release factor)
- DDX11 (DEAD/H-box helicase 11)
- C11orf98
- NAA10 (N-alpha-acetyltransferase 10, NatA catalytic subunit)
- RAD21 (RAD21 cohesin complex component)
- CTNNB1 (catenin beta 1)
- FEN1 (flap structure-specific endonuclease 1)

Identifier: GO:0007063
Parent terms: is a regulation of cell cycle process; is a regulation of chromosome organization
Regulates: regulates sister chromatid cohesion
Child terms with annotated genes: regulation of maintenance of sister chromatid cohesion (7); negative regulation of sister chromatid cohesion (4); positive regulation of sister chromatid cohesion (8); regulation of centromeric sister chromatid cohesion (4)
